Organism: Homo sapiens
Source: miEAA, miRPathDB GO Biological process mature

microRNAs (6):
hsa-miR-1296-5p, hsa-miR-130b-3p, hsa-miR-15a-5p, hsa-miR-15b-5p, hsa-miR-195-5p, hsa-miR-331-3p

microRNA set: autophagosome maturation
